alpha-1,3-mannosylglycoprotein 4-beta-N-acetylglucosaminyltransferase activity
Danio rerio, Gene Ontology annotations

Catalysis of the reaction: UDP-N-acetyl-D-glucosamine + (N-acetyl-beta-D-glucosaminyl-1,2)-alpha-D-mannosyl-1,3-(beta-N-acetyl-D-glucosaminyl-1,2-alpha-D-mannosyl-1,6)-beta-D-mannosyl-R = UDP + N-acetyl-beta-D-glucosaminyl-1,4-(N-acetyl-D-glucosaminyl-1,2)-alpha-D-mannosyl-1,3-(beta-N-acetyl-D-glucosaminyl-1,2-alpha-D-mannosyl-1,6)-beta-D-mannosyl-R.

Identifier: GO:0008454
Synonyms: alpha-1,3-mannosylglycoprotein beta-1,4-N-acetylglucosaminyltransferase activity
Parent terms: is a acetylglucosaminyltransferase activity; is a catalytic activity, acting on a glycoprotein
Aspect: molecular function
Evidence codes: IEA electronic annotation; ISS sequence or structural similarity

Genes annotated directly (3):
- mgat4b (alpha-1,3-mannosyl-glycoprotein 4-beta-N-acetylglucosaminyltransferase B): enables, IEA; ISS
- zgc:101663 (zgc:101663): enables, IEA
- mgat4a (alpha-1,3-mannosyl-glycoprotein 4-beta-N-acetylglucosaminyltransferase A): enables, IEA
